Organism: Danio rerio
Source: Alliance of Genome Resources disease annotations
Evidence codes: IEA electronic annotation

Associated genes (1):
- cp (ceruloplasmin): implicated via orthology, IEA based on CP (Hsa)

Further genes annotated to more specific terms (1):
bcs1l

Disease: hemosiderosis
An iron metabolism disease that has material basis in an accumulation of hemosiderin, an iron-storage complex, resulting in iron overload.
Identifier: DOID:12119
Synonyms: haemosiderosis; hemosideroses
Parent terms: is a Iron Overload
Child terms with annotated genes: GRACILE syndrome (1)
